# Type 1 muscle fiber atrophy

Organism: Homo sapiens
Source: Human Phenotype Ontology gene annotations

Atrophy (wasting) affecting primary type 1 muscle fibers. This feature in general can only be observed on muscle biopsy.

Genes with this phenotype in their diseases (18):
- SELENON (selenoprotein N): Congenital fiber-type disproportion myopathy (ORPHA:2020, very frequent)
- TMEM43 (transmembrane protein 43): Autosomal dominant Emery-Dreifuss muscular dystrophy (ORPHA:98853, frequent)
- ITGA7 (integrin subunit alpha 7): Congenital fiber-type disproportion myopathy (ORPHA:2020, very frequent)
- ALG14 (ALG14 UDP-N-acetylglucosaminyltransferase subunit): myopathy, epilepsy, and progressive cerebral atrophy (OMIM:619036, 2/5)
- SPTBN4 (spectrin beta, non-erythrocytic 4): neurodevelopmental disorder with hypotonia, neuropathy, and deafness (OMIM:617519, 3/3)
- HACD1 (3-hydroxyacyl-CoA dehydratase 1): Congenital fiber-type disproportion myopathy (ORPHA:2020, very frequent)
- TPM2 (tropomyosin 2): Congenital fiber-type disproportion myopathy (ORPHA:2020, very frequent)
- EMD (emerin): Emery-Dreifuss muscular dystrophy 1, X-linked (OMIM:310300); X-linked Emery-Dreifuss muscular dystrophy (ORPHA:98863, frequent)
- SYNE1 (spectrin repeat containing nuclear envelope protein 1): Autosomal dominant Emery-Dreifuss muscular dystrophy (ORPHA:98853, frequent)
- ACTA1 (actin alpha 1, skeletal muscle): Congenital fiber-type disproportion myopathy (ORPHA:2020, very frequent)
- FHL1 (four and a half LIM domains 1): X-linked Emery-Dreifuss muscular dystrophy (ORPHA:98863, frequent)
- RYR1 (ryanodine receptor 1): Congenital multicore myopathy with external ophthalmoplegia (ORPHA:98905, frequent)
- MYL2 (myosin light chain 2): Congenital fiber-type disproportion myopathy (ORPHA:2020, very frequent)
- MAP3K20 (mitogen-activated protein kinase kinase kinase 20): Congenital fiber-type disproportion myopathy (ORPHA:2020, very frequent)
- HNRNPK (heterogeneous nuclear ribonucleoprotein K): Neurodevelopmental disorder-craniofacial dysmorphism-cardiac defect-skeletal anomalies syndrome due to a point mutation (ORPHA:453504, occasional); Neurodevelopmental disorder-craniofacial dysmorphism-cardiac defect-skeletal anomalies syndrome due to 9q21.3 microdeletion (ORPHA:352665, occasional)
- TPM3 (tropomyosin 3): Congenital fiber-type disproportion myopathy (ORPHA:2020, very frequent)
- LMNA (lamin A/C): Autosomal recessive Emery-Dreifuss muscular dystrophy (ORPHA:98855, frequent); Autosomal dominant Emery-Dreifuss muscular dystrophy (ORPHA:98853, frequent)
- SYNE2 (spectrin repeat containing nuclear envelope protein 2): Autosomal dominant Emery-Dreifuss muscular dystrophy (ORPHA:98853, frequent)

Identifier: HP:0011807
Synonyms: Type 1 muscle fibre atrophy
Parent terms: is a Muscle fiber atrophy
